# negative regulation of endoplasmic reticulum calcium ion concentration

Organism: Gallus gallus
Source: Gene Ontology annotations
Aspect: biological process
Evidence codes: IBA biological aspect of ancestor; IEA electronic annotation

Any process that decreases the concentration of calcium ions in the endoplasmic reticulum.

Genes annotated directly (3):
- THADA (THADA, armadillo repeat containing): involved in, IBA; IEA
- TGM2 (transglutaminase 2): involved in, IEA
- RAP1GDS1 (Rap1 GTPase-GDP dissociation stimulator 1): involved in, IEA

Identifier: GO:0032471
Synonyms: endoplasmic reticulum calcium ion concentration reduction; ER calcium ion concentration reduction; reduction of calcium ion concentration in endoplasmic reticulum; reduction of calcium ion concentration in ER; reduction of endoplasmic reticulum calcium ion concentration; reduction of ER calcium ion concentration
Parent terms: is a endoplasmic reticulum calcium ion homeostasis
